Gene list: regulation of phosphorylation of RNA polymerase II C-terminal domain (GO:1901407)
Species: Danio rerio
Database: FishEnrichr library GO Biological Process 2018
Set type: genes annotated to a Gene Ontology biological process

Genes (10):
- ccnk (cyclin K)
- brd4 (bromodomain containing 4)
- ccnl1b (cyclin L1b)
- ccnt2b (cyclin T2b)
- ppil4 (peptidylprolyl isomerase (cyclophilin)-like 4)
- ccnt2a (cyclin T2a)
- ccnl1a (cyclin L1a)
- ccnt1 (cyclin T1)
- ccnh (cyclin H)
- ccnc (cyclin C)
